microRNA set: L-dopa decarboxylase activity (GO:0036468)
Species: Mus musculus
Database: miEAA, GO Annotations indirect mature

microRNAs (2):
mmu-miR-122-5p, mmu-miR-124-3p
